Organism: Homo sapiens
Source: CellMarker 2.0
Tissue: Stomach
Condition: Gastric Adenocarcinoma

Marker genes (2):
- ENG (endoglin): experiment (PMID 34513317)
- PLVAP (plasmalemma vesicle associated protein): experiment (PMID 34642171)

Cell type: Endothelial cell, Stomach, Gastric Adenocarcinoma
Cell Ontology: CL:0000115
Papers: Single-cell profiling of infiltrating B cells and tertiary lymphoid structures in the TME of gastric adenocarcinomas. Oncoimmunology 2021 (PMID 34513317) | Single-Cell Atlas of Lineage States, Tumor Microenvironment, and Subtype-Specific Expression Programs in Gastric Cancer. Cancer discovery 2021 (PMID 34642171)
